Organism: Homo sapiens
Source: KEA3, Cheng.KSIN library
Content: kinase-substrate interactions compiled by Cheng and colleagues

Substrates (16):
ABL1 EIF4ENIF1 HLCS LATS1 MOB1A MOB1B NEK2 NEUROD1 NFATC4 PKM SAV1 SMPX UBL4B VHL WWTR1 YAP1

Kinase: STK3 (serine/threonine kinase 3)
